NONHSAG034512
Homo sapiens, miEAA, NPInter mature

microRNAs (45):
- hsa-miR-103a-2-5p
- hsa-miR-10a-3p
- hsa-miR-10b-3p
- hsa-miR-142-3p
- hsa-miR-154-3p
- hsa-miR-155-3p
- hsa-miR-15b-5p
- hsa-miR-16-1-3p
- hsa-miR-185-3p
- hsa-miR-195-3p
- hsa-miR-196b-3p
- hsa-miR-219a-5p
- hsa-miR-22-3p
- hsa-miR-224-5p
- hsa-miR-23a-3p
- hsa-miR-23c
- hsa-miR-3184-3p
- hsa-miR-320b
- hsa-miR-320c
- hsa-miR-320d
- hsa-miR-339-5p
- hsa-miR-340-5p
- hsa-miR-365a-3p
- hsa-miR-365b-3p
- hsa-miR-378a-5p
- hsa-miR-378c
- hsa-miR-378d
- hsa-miR-378e
- hsa-miR-379-3p
- hsa-miR-382-5p
- hsa-miR-409-5p
- hsa-miR-423-5p
- hsa-miR-424-5p
- hsa-miR-431-5p
- hsa-miR-4429
- hsa-miR-4500
- hsa-miR-485-3p
- hsa-miR-490-3p
- hsa-miR-494-3p
- hsa-miR-497-3p
- hsa-miR-503-3p
- hsa-miR-5590-3p
- hsa-miR-6835-3p
- hsa-miR-6884-5p
- hsa-miR-758-3p
